# acid-amino acid ligase activity

Organism: Sus scrofa
Source: Gene Ontology annotations
Aspect: molecular function
Evidence codes: IEA electronic annotation

Catalysis of the ligation of an acid to an amino acid via a carbon-nitrogen bond, with the concomitant hydrolysis of the diphosphate bond in ATP or a similar triphosphate.

Genes annotated directly (1):
- FPGS (folylpolyglutamate synthase): enables, IEA

Further genes annotated to more specific terms (18):
PAICS, GCLC, TPGS1, PPCS, TTLL3, TTLL1, TTLL7, TTLL11, TTLL8, TTLL6, TTLL5, GSS, TTLL4, TTLL13, CARNS1, TTL, TTLL9, TTLL10

Identifier: GO:0016881
Synonyms: peptide synthase activity
Parent terms: is a ligase activity, forming carbon-nitrogen bonds
Child terms with annotated genes: tetrahydrofolylpolyglutamate synthase activity (1); glutamate-cysteine ligase activity (1); glutathione synthase activity (1); phosphopantothenate--cysteine ligase activity (1); phosphoribosylaminoimidazolesuccinocarboxamide synthase activity (1); tubulin-tyrosine ligase activity (1); carnosine synthase activity (1); protein-glycine ligase activity (3); protein-glutamic acid ligase activity (9); homocarnosine synthase activity (1)
